microRNA set: cellular response to nutrient
Species: Homo sapiens
Database: miEAA, miRPathDB GO Biological process mature

microRNAs (4):
hsa-miR-127-3p, hsa-miR-138-5p, hsa-miR-206, hsa-miR-26b-5p
